# Negative regulation of MET activity

Organism: Homo sapiens
Source: Harmonizome dataset Reactome Pathways 2024
Set type: pathway
Association: protein-pathway associations from curated pathways
Measurement: association by literature curation

Genes (21):
- CBL (Cbl proto-oncogene)
- STAM2 (signal transducing adaptor molecule 2)
- UBB (ubiquitin B)
- UBC (ubiquitin C)
- PTPN1 (protein tyrosine phosphatase non-receptor type 1)
- EPS15 (epidermal growth factor receptor pathway substrate 15)
- SH3GL3 (SH3 domain containing GRB2 like 3, endophilin A3)
- SH3GL2 (SH3 domain containing GRB2 like 2, endophilin A1)
- UBA52 (ubiquitin A-52 residue ribosomal protein fusion product 1)
- SH3KBP1 (SH3 domain containing kinase binding protein 1)
- HGS (hepatocyte growth factor-regulated tyrosine kinase substrate)
- LRIG1 (leucine rich repeats and immunoglobulin like domains 1)
- USP8 (ubiquitin specific peptidase 8)
- STAM (signal transducing adaptor molecule)
- HGF (hepatocyte growth factor)
- GRB2 (growth factor receptor bound protein 2)
- MET (MET proto-oncogene, receptor tyrosine kinase)
- PTPRJ (protein tyrosine phosphatase receptor type J)
- SH3GL1 (SH3 domain containing GRB2 like 1, endophilin A2)
- PTPN2 (protein tyrosine phosphatase non-receptor type 2)
- RPS27A (ribosomal protein S27a)

Link: https://reactome.org/PathwayBrowser/#/R-HSA-6807004
